# superficial stratum of RtC

Organism: Mus musculus (genes given as human orthologs)
Source: Harmonizome dataset Allen Brain Atlas Adult Mouse Brain Tissue Gene Expression Profiles
Set type: tissue
Association: gene-tissue associations by differential expression of gene across tissues
Measurement: gene expression by in situ hybridization

High expression (516):
FKBP10, SLC23A1, OR7C2, PSTPIP2, CYP11A1, ASCC2, IQCH, SMAD6, AP1S3, MVD, OSR2, TPGS2, LRRCC1, EVA1B, DTX3L, RMC1, SLC24A3, WDR75, TEX30, PPP2R3A, CHST6, AKAP14, OMD, EFCC1, TPRG1,
RAPGEF6, BCCIP, UHRF2, MAGEB18, PKHD1L1, BLNK, RRS1, RABGAP1L, IRF6, DLAT, TRIM42, KCNQ2, TMEM116, LRRD1, SCIN, DDX25, TSPAN7, SNX2, FCAMR, COG4, UQCRC2, COQ8A, ORC6, SIGLECL1, CDC14B,
PCDHA7, MBNL3, CRPPA, ADORA1, RAP1B, CIMIP5, TSPAN2, CZIB, TRIM33, OR5J2, SFSWAP, ATP5PD, THPO, TIMM29, LNX1, SIN3B, TELO2, TEKT3, KCNS3, SRA1, OR8H1, MRPS24, SLC25A51, BRI3BP, ZDHHC5,
FOXN2, VDAC1, PHETA2, VCL, IL7R, TAGAP, ZNF616, NKAPL, OLIG1, PEX6, TRAIP, SPATA4, KCNJ13, LRRC38, THYN1, WRN, SAP30BP, ANKMY1, ACSL4, NUP58, CFAP276, ATXN2, CXorf65, MRPL1, CECR2,
ACKR3, MYH11, CLPX, RAMAC, ANTXRL, RBP2, VPS37B, TAS2R4, SH3BP5, ZNF638, DNM2, SEH1L, MINDY3, PIH1D1, MORC3, ARPC5, FUCA1, EIF4G1, CAMK1D, TIPE3, SLC10A3, SERPINB2, ZP3, NUDT19, DESI1,
TAF12, MCAT, IL2RA, ADCY9, ERCC3, GOLGA2, CHCHD5, TMEM245, MANEA, DNAH10, PKP2, VPS28, CASZ1, RBPJL, CPA3, KPNA3, NIFK, IPO7, GALNT6, CEND1, NKPD1, SLC75A1, ZFC3H1, TAB2, ABCA3,
RDH10, CS, GZMA, HERC6, SLAMF1, BORCS5, TSPYL1, PSMD6, ZFP92, ABO, WDR5, CFAP70, COPG1, ARL1, RTP2, BATF3, DPPA5, CSRP1, COX7A2, PFKFB2, BBOF1, OR2T1, HSPBAP1, ITIH4, MRPS17,
IL17RE, ATL3, MECOM, NUDT17, THG1L, RNF168, ZWINT, PSMB3, GARS1, NUPR2, FPR2, PRSS35, SULT1C2, UCN3, TTC36, MCTS1, MYCL, SDHC, TCN2, ZNF706, GAL3ST1, ARHGEF26, GPX8, SNTG2, TLL2,
PIN4, IRF2, ZNF830, TANC1, DGKA, ABHD16B, VPS54, EPG5, C1RL, COL22A1, OR8D4, NPAT, MBD1, PLEKHG5, B4GALNT3, BLTP1, CDH24, ZNF416, TMEM9B, TBC1D14, NEU1, MAGEB5, FRZB, XPA, ALDH3A2,
PYROXD1, ZXDC, P2RX7, MDP1, YWHAQ, ULBP1, E2F6, IGFALS, TMPRSS3, TMEM229A, IL27RA, COMMD3, BCORL1, HTR7, AK4, SLC1A5, GTF2I, METTL21C, CARD9, NSMCE3, RIPPLY2, CIBAR1, CRLS1, CPNE4, HAO2,
PABPC1, ZNF438, TNFRSF25, LAG3, SEMA6A, FGFR1OP2, VSX1, PYROXD2, DHRS4, USH2A, JAGN1, CCDC157, NIPA1, WDR64, PTPRG, FKRP, PRXL2C, FGF13, OSBPL9, SMAD7, QRFPR, SACK1G, RNF19A, COPS8, PNLIPRP2,
AGK, RPL7, RAB3IP, NIBAN1, UTP25, DTWD1, SURF6, TP73, EZR, ACAD10, TNNT2, DNASE1L2, NUDCD3, LARGE2, ARHGAP23, ARF4, MID1IP1, ANXA10, CD82, TLE3, LSS, SHISAL2B, LMO7, OLFML1, ERGIC2,
FOXI2, PROS1, POLR2G, DDR2, SPATA21, ID1, ARMCX2, NDUFB7, CBFA2T2, TGS1, CYB5R4, CPT1C, TMEM266, IAH1, NPC2, LTV1, CLIC4, EEF2, MMRN1, UGT3A1, WDR36, HSD17B4, PLCH1, BMP5, HSD17B12,
OR51F2, SLC44A5, C3orf18, TBC1D7, CCDC82, SLC14A2, SGK1, NOCT, MAPK14, SLC12A2, CCT5, MTCL3, MORC1, LEMD2, SLC13A3, WDR62, PLCB2, MGAT4A, RPRD1A, CTRC, KBTBD2, DR1, KRT12, NLRP12, BAZ1B,
TMEM263, BMPER, HOXC9, ATM, DAZ2, NPY2R, CHLSN, MOB3C, SOX10, ZNF672, BCL9, PTCHD3, DCAF4, MOB3A, RIPK2, CDC42SE2, CUL4A, MED24, ABCA1, UQCRC1, TMEM273, ATG9A, PRRC1, CNFN, GNPNAT1,
IFI35, SYCE2, SIRAL2, PPP1R9A, RASGRP4, DYNC1H1, GAS2L3, P2RX1, CBX1, TNMD, SLC44A1, BOLL, DPH2, PPP1R7, GPSM3, MAPK8IP2, TRIT1, MTRR, RAPGEF3, RERG, HDAC1, USP51, NCAPG, POLR3E, TMEM222,
SLC24A2, TBP, DCHS1, HUS1B, NTAN1, CCDC122, PDHB, TMEM248, KLHL28, PAX6, ACY1, SFMBT2, CSTPP1, KRT6B, MYRIP, MBOAT2, ESCO2, FBXL8, MAGEE1, POMGNT2, RAVER1, CXCR6, SERPINB7, GABBR2, E2F8,
ARCN1, ST7, PEAK1, CFAP95, KCTD2, MBTD1, DYTN, FIRRM, IPMK, AMACR, CDK11A, VWA2, ZSWIM1, OTULINL, NHLRC2, FYN, CMPK1, HMGCL, STOML2, PRKD2, F9, SLC30A7, DFFB, OR9A2, ZNF76,
SBNO1, TWIST1, BMP2K, GPX1, GUCA2A, ATP2C1, TEX12, TBXT, EIF5A, GPR180, EGFL7, ITIH2, APH1A, SEC14L3, ABHD17C, GPR87, KLK8, CNKSR1, NCF1, GALE, NAP1L3, ASXL1, CHL1, ING1, TAF6,
FOXA2, ARL13A, MAGOHB, DIO2, BCL2L2, IL16, CDNF, PGM5, LZTR1, ADAM30, NID1, ARID1B, SLC71A2, SLC25A22, AS3MT, WDR72, PHRF1, ZZEF1, TEX36, ARF6, MFAP4, ALOX12B, HIGD1C, HEPH, C2CD2,
GLB1L2, ARHGAP39, ADCY4, EDARADD, RAB30, CETN1, DDX46, SLC4A5, RPUSD4, ZNF623, A4GNT, NUDC, P3H2, SLC9A1, FBXO11, PTCD3

Low expression (688):
DKK4, GDPD3, SLPI, DPPA4, CD300LD, SUSD3, GALNT12, GPR149, ZNF879, LTBR, SPAG11B, FBXL7, IMPDH1, GRM2, CAPSL, STK40, PIK3AP1, ZNF688, ATOH1, HM13, PLAC8, OTX1, PJVK, XIRP1, POU3F4,
MYO15A, NUDCD2, RASAL3, SPACA3, GPX5, APOA5, KASH5, PAH, STYXL1, MAT1A, SULT6B1, CD300LG, PATL1, DNAAF5, PAK4, ANGPTL3, CST7, KCNG1, RYR1, EPYC, CIMAP1C, DNASE1L3, HOXA3, GJA8, KCTD8,
TMCO5A, OR51B6, CFAP77, TMPRSS11A, HAPSTR1, KLHL10, IGSF1, RIPOR3, HCK, CDK15, MCM6, GLIS1, SEMA3A, TATDN3, AXDND1, DIPK2A, RPA2, TSPAN32, HERC4, GTSE1, CASP3, MIA2, FTCD, GBX1, APLF,
ERICH6B, HOXC6, STK11IP, SLC7A6OS, FYB1, ELF3, CDC50B, ABCC9, PTCRA, BPI, ZNF2, SLC35F2, PDYN, ERVFRD-1, SKAP1, MYH7, RAB32, SPAG16, HMMR, GGCX, CCDC180, CLEC1A, TCF21, HMGB4, ASB15,
PBDC1, HMGXB4, EDN2, TSEN15, ESYT3, INVS, OPN1LW, AVPR1A, SLC5A2, DDIT4L, LAIR1, CD80, XPNPEP2, RAC2, HOXC11, ADCYAP1, RPAP1, PADI4, CHAF1B, HPDL, AGBL2, SFTPC, COL4A3, PCSK9, GMNN,
GOT1L1, SAMD11, WDR46, CCNE2, CCDC116, MMP3, NSUN3, CYB5D1, EIF4EBP3, CATSPER3, CXCR2, INSL6, ADAM7, ERICH1, HESX1, EPO, TSTD2, CLEC7A, PACC1, MRPL19, HSPA13, KRT75, PTF1A, MEOX2, DTYMK,
MR1, KDELR2, ACTBL2, YARS2, RAD17, BCL6B, ANKRD27, CDKN1A, F2RL2, RHBDL2, PCDHB5, S1PR3, POLQ, FHIT, LRRC43, MIA, RNF138, ART5, CABP4, GNGT2, FASTKD5, KDF1, CTSE, GCNT2, ZFP82,
NUDT16, ZFAND2A, LSM12, TEX35, LGSN, ART1, HMGCLL1, MMP25, SLC60A2, MOB1A, CPNE3, UGT2B10, NOG, MYOT, SLC22A1, DUSP7, CYP1A1, APOA1, CALML5, C9orf40, PSMA8, PNLIP, KIF2C, PLSCR1, BPIFA2,
RAD51B, LAMP3, CDC6, PTCHD4, HMBS, WNT2, NMB, LOC100505478, SMPDL3A, MED9, PSMD11, DOK2, CRYBA2, GARNL3, IGBP1, TUT1, TMEM209, BMP10, INCENP, PDE6H, GTF3A, ELMOD2, SLA, TMPRSS11F, PLP2,
ZFP64, FZD6, SH2D1A, TEX47, PDE1C, PTPRC, GJA3, PTGFR, HECA, SLC47A1, DACT2, SH2D1B, LSP1, MYO1A, MBOAT1, DTX1, ERAS, SHKBP1, GP1BB, SLC26A8, CETN3, AQP2, HOXB6, E2F5, PPARA,
TTC29, SAG, USP50, ASB4, INHBE, DGKI, PARD6A, SIGIRR, RAB29, TGM6, FNDC11, RFC3, DNAAF11, DNAH8, FIGLA, ISG20, IRX3, SLC2A4, PRDM14, SSU72, CHEK1, SRP14, FZD10, CLN6, SPECC1L,
FBLN2, EPOR, CFTR, SATB1, ZNF182, KDM2B, C14orf180, NPHP1, SAXO1, LETM2, TNNI3, EMP3, CD79B, G3BP1, ZNF3, AKR1B10, FREM2, BORCS7, SSPN, LMAN1L, HOXA4, ARHGAP6, PATZ1, IL17RC, PLEKHS1,
RDH16, MYO1F, TOX, RABIF, KLK5, FGF23, SERPINA12, UBASH3A, BSDC1, SOWAHB, RGCC, ZNF32, SULT1C3, SSC5D, CCR7, CLEC10A, A3GALT2, CDHR2, LIN28B, SPATA9, CLDN12, HELT, CIMIP2B, TCF15, ALX1,
NKAIN3, DLL4, XIRP2, NDST3, SH2B2, CXorf66, TRIB1, KYAT1, UPK3BL1, SPIDR, VEZF1, TCOF1, AFM, SERPINI2, PROKR2, SYT4, MAP3K20, PHOX2A, ANKRD1, LYZL6, IFT172, NFKB2, MMP27, SCAPER, KBTBD12,
TNFRSF14, ADAM33, SYK, SCRT2, PDGFC, SUB1, VILL, GP6, PCDHA6, MS4A13, TMEM132D, AIMP1, EBF2, SURF4, STAMBPL1, ANKS6, SLC8B1, MYO10, BRCA1, USP29, POLD1, NYX, MYL4, PRKAG3, DNAAF6,
PAK2, EMILIN2, NKG7, IL2RG, AIPL1, DCP1B, NDUFB4, SELE, PKD1L1, KCNH5, HCN3, FOXS1, ZMIZ1, VPREB3, RHBDL3, PROP1, SLC22A2, ZC3HC1, TWNK, DRC3, FANCD2, MAJIN, LRRC19, DNAJC19, NR2E1,
TMEM117, DAP, SEMA4C, IL1B, AASS, MAPK12, NME5, FOXF2, SEMA5B, CXCL3, GPR55, TLX2, CCDC15, GAL, DYRK1B, DECR1, C17orf58, SPATA13, SLC19A2, ZKSCAN5, SOX17, GDF15, AMHR2, VPS50, BBS5,
GNG4, COX15, MSANTD1, LRP2BP, SMAD5, SRD5A3, KRT13, FTMT, TXNDC17, SLC9A9, SOX15, ZNF711, SERPINB12, POU4F1, AQP8, ZNF608, ZNF266, PLEKHA2, CRADD, TFE3, AKR1B1, WASF1, ALOX5, CYB561D1, IFNA4,
GPR65, PPP1R1A, CALCR, COX16, MAGEA11, TJP3, TDRD6, PPIH, CPPED1, TVP23A, PDGFD, S100A5, POM121L2, B3GALT4, LGR5, MAPK3, DACH1, PPM1G, PLA2G1B, SP2, NT5C1A, PKMYT1, CNNM1, KIAA0040, ZNF516,
TGFB1, CWH43, SPX, GK2, NRIP2, PROX2, TTLL9, RNF183, TNFRSF13C, PCDHB14, SLC16A5, TMEM109, KIF12, FZD2, KLHL1, FIG4, VIL1, ZNF341, HGD, CFAP20DC, CEP89, RTN4IP1, TMEM89, BPIFB3, TRIM68,
SLC22A12, OR1I1, KCNMB1, TAPBP, SLC7A8, HYPK, JCAD, TARM1, PCCA, FBXO36, EML5, GP1BA, KLKB1, ZNF106, HNMT, COQ3, KMO, CHIA, SPATA31F1, PYGL, CDCA2, ITGA11, MAN2B1, SACK1C, TTC7A,
SF3A3, CLN3, PIP5K1B, GREM1, BNIP3L, IL33R, WDR11, FAM78B, PNMA5, BANK1, ENTPD8, ARFGEF1, CD180, HIPK3, CHPT1, TYMS, KLK14, BBOX1, FCHSD1, PODNL1, ARMC8, NRM, PTPN9, GPALPP1, RBM17,
KLHL18, ACRBP, ATP2C2, LOC100507656, CERS5, FECH, ZC2HC1C, TMEM252, ATXN7L2, ENPEP, WDHD1, POLR2K, DUSP11, HOXC13, HES7, CCL11, ARVCF, IL10, MED1, KDM8, NUAK1, DNAAF9, ELP5, KCNH7, TRAF4,
ADH4, FAM76A, LARS2, HCAR2, ZFP90, TAC1, NUDT22, ACTL7B, ISG15, RNASE9, EIF2S2, RBBP5, LIPM, DUOXA2, GABRR2, POLR3B, TFPI2, KCNJ8, DNAJB9, NSF, PIGN, COLEC10, TBX15, PLET1, IMMP2L,
SLC33A2, KRT31, LOC101928991, MARCHF4, TICRR, UBQLN2, ZMYM2, NTRK1, SENP8, SMARCA4, LZTS3, JPT1, MMP7, B4GALNT2, MRPS2, USP15, HIKESHI, ANKAR, MYBL2, ELAVL1, CCNC, CD274, GNAI3, MED18, MARS1,
VGLL1, ZNF449, BRWD1, MBD4, AFF4, ZBTB25, PATL2, DRC10, GSTM2, PRDM2, PKP1, CRISP2, SERPINA11, GIMAP8, SAMD10, CSN3, AFAP1L1, GPER1, PMEPA1, KLHL14, ZNF726, TAS2R16, ANKRD60, GJD4, DYNLT4,
CHD1, THUMPD2, LY9, ANKRD61, MOGAT1, HTR3B, N4BP3, SLC1A6, RIC8B, TEAD4, AXIN1, DEPP1, APOC2, NSD2, METTL14, ITGA5, LRIG3, UBE2D1, MRGPRG, ZNF559-ZNF177, FGF8, ZNF513, CCDC9B, AUNIP, CPA4,
CAND2, LIMK1, KEL, GRAP2, MRGPRX2, RBM4B, BICRA, UBD, SHH, ARPC2, INO80C, GRP, CAPN13
